# MAPK cascade

Organism: Drosophila melanogaster
Source: Gene Ontology annotations
Aspect: biological process
Evidence codes: IBA biological aspect of ancestor; IDA direct assay; IEA electronic annotation; IGI genetic interaction; IMP mutant phenotype; ISS sequence or structural similarity; NAS non-traceable author statement

An intracellular protein kinase cascade containing at least a MAP kinase (MAPK). It starts with the activation of a MAP3K, and the consecutive activation of a MPK2K and a MAPK. The cascade can also contain an additional tier: the upstream MAP4K. The kinases in each tier phosphorylate and activate the kinase in the downstream tier to transmit a signal within a cell.

Genes annotated directly (11):
- Mekk1 (Mekk1): involved in, IDA PMID:11574474; IEA
- Ask1 (Apoptotic signal-regulating kinase 1): involved in, IEA; ISS
- msn (misshapen): involved in, IBA
- Dsor1 (Downstream of raf1): involved in, IBA; IEA
- Ras85D (Ras oncogene at 85D): involved in, IMP (has input pnt; has input aop) PMID:8033205
- rl (rolled): involved in, IMP (has input pnt; has input aop) PMID:8033205; IEA
- Raf (Raf oncogene): involved in, IMP PMID:29433126
- p38b (p38b MAP kinase): involved in, NAS PMID:10878576
- lic (licorne): involved in, IBA
- Mkk4 (MAP kinase kinase 4): involved in, IBA; IEA
- p38a (p38a MAP kinase): involved in, NAS PMID:10878576; ISS PMID:9417090

Genes annotated directly: involved in, IEA (13):
p38c, Tak1, syd, slpr, wnd, Erk7, CG44085, ksr, nmo, hppy, bsk, cnk, hep

Shown not to apply (1):
- Doa (Darkener of apricot): involved in, IGI with rl PMID:11014821; IGI with sev PMID:11014821; IGI with sina PMID:11014821; IGI with svp PMID:11014821

Further genes annotated to more specific terms (11):
- Aplip1 (APPL-interacting protein 1)
- Atf-2 (Activating transcription factor-2)
- Btk (Bruton tyrosine kinase)
- Gadd45 (Growth arrest and DNA damage-inducible 45)
- Jra (Jun-related antigen)
- Mtl (Mig-2-like)
- puc (puckered)
- Rac1 (Rac1)
- Rac2 (Rac2)
- Shark (SH2 ankyrin repeat kinase)
- Takl1 (Tak1-like 1)

Identifier: GO:0000165
Synonyms: MAP kinase cascade; MAP kinase kinase kinase cascade; MAPK signal transduction; MAPKKK cascade; mitogen-activated protein kinase cascade
Parent terms: is a intracellular signaling cassette
Child terms with annotated genes: JNK cascade (20); p38MAPK cascade (6); stress-activated MAPK cascade (1); ERK1 and ERK2 cascade (3)
